Organism: Homo sapiens
Source: Rat Genome Database disease ontology annotations
Evidence codes: IAGP association of genotype and phenotype

Genes annotated directly (2):
- NDUFA13 (NADH:ubiquinone oxidoreductase subunit A13): IAGP from ClinVar PMID:25741868
- TRIP12 (thyroid hormone receptor interactor 12): IAGP from ClinVar; IAGP from OMIM; IAGP from ClinVar PMID:25741868; 2 more

Disease: Clark-Baraitser syndrome
An autosomal dominant intellectual developmental disorder that has material basis in heterozygous mutation in the TRIP12 gene on chromosome 2q36.
Identifier: DOID:0080234
Synonyms: autosomal dominant intellectual disability 49; autosomal dominant mental retardation 49; Baraitser Syndrome; CLABARS; MRD49
Parent terms: is a autosomal dominant intellectual developmental disorder; is a hydrocephalus; is a syndrome; is a Facies; is a Growth Disorders; is a obesity
